ZNF695 (zinc finger protein 695)
Homo sapiens, ChEA3 tissue library, prostate

Content: genes co-expressed with the factor in samples of this tissue

Co-expressed genes (300):
WASH4P GEMIN8P4 RAD54L DCLRE1B RP5-1065J22.4 TTF2 SASS6 RP4-591B8.2 AKNAD1 LRRC40 STIL TAS1R1 ZMYM1 RP11-460G11.2 CDC7 NANP RP11-177B4.1 ARIH2OS ZNF859P EPHX4 RP11-312B8.2 UOX PPIH CFAP65 TMEM278
RP11-426L16.10 ZNF215 CENPI NBPF4 TYW3 DDX20 CENPS CD300LD ERFE CELA2B RPL7P8 GPATCH11 RP11-376N17.4 RP4-665N4.4 RPL23AP85 DYNLT5 RP4-730K3.3 TOE1 LIN9 GAPDHP72 E2F2 FAM178B RP11-475E11.9 RP5-994D16.12 MPL
RP11-293K19.1 RP4-631H13.6 B3GALT1 RP4-654C18.1 GTF2IRD2P1 TM4SF20 HAUS8 RP11-480I12.9 ZNF670 CLCN3P1 RP11-201O14.2 LIN54 RPL6P2 RP5-1115A15.2 HDAC1 SF3A3 DNAI3 PGBD4P8 HSPE1P27 RP11-446E24.4 ATG4C EIF2S2P5 IARS2P1 STARD6 NDC1
RP11-96L14.7 RP11-430L17.1 RP1-39G22.4 IRGM RP11-184I16.3 CELA2A ZFP69B NUP35 AUNIP CCDC163 PGBP CENPL RP1-134O19.3 CHIAP3 KTI12 MSH4 RP11-132G19.3 RP1-224A6.8 RP5-882O7.4 MT1XP1 PRSS40A CALR4P SLIRP-OT1 WFDC12 HSD3B2
L1TD1 DNA2 PPP1R8 WDR3 DLGAP3 SNRNP40 RPA2 RP11-157D18.2 ORC1 FANCD2 PARS2 GPATCH3 RP11-386I14.2 OBSCN-AS1 PGAM1P11 AL357140.1 SCTR UBE2J2 CDCA8 TMPRSS11B RP4-803A2.2 HMGB3P10 HSPE1P10 UBE2V2P4 NPAP1P2
CCDC138 TMEM201 NANOGP1 ESCO2 TRAIP RP4-740C4.5 RP11-431K24.2 PRDX3P2 CORT DNAAF6 RP13-279N23.2 OSGEPL1 CIMIP5 LZIC NDE1P2 ELAVL4 RPL21P135 CPLX4 HSD3BP5 PAX4 CDKN2C LDHC ZSCAN20 RP11-201O14.1 GRK7
HTR6 FSHR RP11-342M1.7 RP11-33O4.2 RPL23AP90 RP5-882O7.1 COA7 C1orf216 B3GALT6 RP4-713B5.2 GAPDHP27 RP11-163G10.2 HMGN2P15 ZNF530 RP11-29O13.1 NAP1L4P1 RP11-275F13.3 RER1 RP4-533D7.3 GLRA1 ACTG1P20 BRI3P1 TMEM210 RP4-758J24.4 PTPRVP
TLCD4-RWDD3 MIIP CFAP20DC NEK2 FRRS1 EXTL2 CCNB1IP1P1 UBIAD1 LRRC37A5P PIGK HENMT1 FIRRM SAMD13 HES4 FPGT RP11-310N16.1 KRT18P57 LRRC10 RP5-994D16.11 ORC2 NENFP1 ZNF669 MAGEB10 TRMT13 GPR83
RTKN2 GAPDHP33 OSCP1 ATP23 C8orf74 RP11-414C16.1 FADS6 SLC45A1 MECR ANKRD13C PSRC1 BMP8A MAP1LC3BP1 DNAAF10 GEN1 TMEM169 BSND MAP3K15 AIRIM AK2 C10orf143 UNC45B PDIK1L IL12B NUF2
C1orf167 RP13-15M17.1 HSPB9 RP11-5P18.1 GAPDHP74 TTC4 C2orf69 HNRNPA1P68 CPLANE2 LRRC37A12P ZNF584 SNTG1 GABRD MTND2P29 SMIM1 CEP85 RP11-26H16.1 DMBX1 C1orf174 EFCAB7 CHD5 EXO5 SIKE1 NPPA KLHL17
DFFB ZBP1 RP4-603I14.3 GINS3 USP1 TIMM8A DDX11L1 MAD2L2 GIPC2 KIF15 GPR3 ARL5AP3 GEMIN2 PLEKHA8P1 PPIE PNPLA1 UBE2V2P3 TRIT1 ACP7 AC138035.3 C1QTNF12 DNAJC11 COL24A1 CTC-543D15.1 KIF2C
CTD-3105H18.18 RP11-76N22.1 CELA3B ITPRIPL1 TFAP2E PPIEL OTUD6A PANK4 RWDD3 PSORS1C1 RPF1 ZMPSTE24 PRDM14 CHCHD4 LYL1 DPH5 LEKR1 BTBD6P1 SLC25A6P3 MRTO4 VDAC2P3 IGFL2 AC004076.7 DCDC2B LSM3
